GO term: linoleic acid binding
Species: Macaca mulatta
Database: Gene Ontology annotations
Description: Binding to linoleic acid, the 18-carbon unsaturated fatty acid (9Z,12Z)-octadeca-9,12-dienoic acid.
Identifier: GO:0070539
Parent terms: is a long-chain fatty acid binding
Aspect: molecular function
Evidence codes: IEA electronic annotation

Genes annotated directly (1):
- PPARD (peroxisome proliferator activated receptor delta): enables, IEA
